# neural tube development

Organism: Macaca mulatta
Source: Gene Ontology annotations
Aspect: biological process
Evidence codes: IBA biological aspect of ancestor; IEA electronic annotation

The process whose specific outcome is the progression of the neural tube over time, from its formation to the mature structure. The mature structure of the neural tube exists when the tube has been segmented into the forebrain, midbrain, hindbrain and spinal cord regions. In addition neural crest has budded away from the epithelium.

Genes annotated directly (1):
- GRHL2 (grainyhead like transcription factor 2): involved in, IBA

Genes annotated directly: involved in, IEA (11):
ALDH1A2, DACT1, DVL1, KAT5, MARCKS, PKD1, PKD2, PLXNA2, SEMA3C, TGFB1, TRIM71

Further genes annotated to more specific terms (27):
- BCL10 (BCL10 immune signaling adaptor)
- FUZ (fuzzy planar cell polarity protein)
- DEAF1 (DEAF1 transcription factor)
- ATP6AP2 (ATPase H+ transporting accessory protein 2)
- SEMA4C (semaphorin 4C)
- MTHFD1 (methylenetetrahydrofolate dehydrogenase, cyclohydrolase and formyltetrahydrofolate synthetase 1)
- PHACTR4 (phosphatase and actin regulator 4)
- BMP7 (bone morphogenetic protein 7)
- PTCH1 (patched 1)
- LRP2 (LDL receptor related protein 2)
- MTHFD1L (methylenetetrahydrofolate dehydrogenase (NADP+ dependent) 1 like)
- TMEM107 (transmembrane protein 107)
- TRAF6 (TNF receptor associated factor 6)
- DSP (desmoplakin)
- KDM2B (lysine demethylase 2B)
- SSBP3 (single stranded DNA binding protein 3)
- PRICKLE1 (prickle planar cell polarity protein 1)
- TGFB2 (transforming growth factor beta 2)
- ARL13B (ADP ribosylation factor like GTPase 13B)
- FOXB1 (forkhead box B1)
- PLXNB2 (plexin B2)
- VASP (vasodilator stimulated phosphoprotein)
- COBL (cordon-bleu WH2 repeat protein)
- A0A1D5QGH4
- RALA (RAS like proto-oncogene A)
- FOLR1 (folate receptor alpha)
- GRHL3 (grainyhead like transcription factor 3)

Identifier: GO:0021915
Parent terms: is a tube development; is a epithelium development; part of nervous system development; part of chordate embryonic development
Child terms with annotated genes: neural tube formation (21); neural tube patterning (7); floor plate development (2)
